microRNA set: GO0014911 positive regulation of smooth muscle cell migration
Species: Mus musculus
Database: miEAA, miRWalk GO mature

microRNAs (25):
mmu-miR-223-3p, mmu-miR-1a-3p, mmu-miR-190a-5p, mmu-miR-181a-1-3p, mmu-miR-210-3p, mmu-miR-34a-5p, mmu-miR-30e-5p, mmu-miR-362-5p, mmu-miR-16-5p, mmu-miR-24-3p, mmu-miR-340-5p, mmu-miR-181a-5p, mmu-miR-31-5p, mmu-miR-17-5p, mmu-miR-150-5p, mmu-miR-449a-5p, mmu-miR-195a-5p, mmu-miR-15a-5p, mmu-miR-34c-5p, mmu-let-7b-5p, mmu-miR-503-5p, mmu-miR-149-5p, mmu-miR-497a-5p, mmu-miR-301b-3p, mmu-miR-425-5p
